Disease: Peutz-Jeghers syndrome
Species: Rattus norvegicus
Database: Alliance of Genome Resources disease annotations
Description: An intestinal disease characterized by melanocytic macules of the lips, buccal mucosa, and digits; multiple gastrointestinal hamartomatous polyps; and an increased risk of various neoplasms that has material basis in heterozygous mutation in the serine/threonine kinase STK11 gene on chromosome 19p13.
Identifier: DOID:3852
Synonyms: periorificial lentiginosis syndrome; Peutz Jegher's syndrome; Peutz Jeghers polyp; Peutz Jeghers Polyposis; Peutz-Jegher syndrome; PJS
Parent terms: is a intestinal disease; is a Cronkhite-Canada syndrome; is a Lentigo; is a Hereditary Neoplastic Syndromes
Evidence codes: IEA electronic annotation

Associated genes (1):
- Stk11 (serine/threonine kinase 11): implicated via orthology, IEA based on STK11 (Hsa), Stk11 (Mmu), par-4 (Cel)
